Organism: Nakaseomyces glabratus CBS 138
Source: Gene Ontology annotations
Aspect: biological process
Evidence codes: IEA electronic annotation

Genes annotated directly (1):
- CAGL0G07175g: acts upstream of or within, IEA

GO term: DNA integration
The process in which a DNA segment is incorporated into another, usually larger, DNA molecule such as a chromosome.
Identifier: GO:0015074
Parent terms: is a DNA metabolic process
